# tertiary granule membrane

Organism: Macaca mulatta
Source: Gene Ontology annotations
Aspect: cellular component
Evidence codes: IEA electronic annotation

The lipid bilayer surrounding a tertiary granule.

Genes annotated directly: located in, IEA (6):
SLC11A1, SNAP25, SIGLEC5, SNAP23, ITGAD, VAMP1

Identifier: GO:0070821
Parent terms: is a secretory granule membrane; part of tertiary granule
